Gene set: Hexose Import Across Plasma Membrane (GO:0140271)
Species: Homo sapiens
Database: Enrichr library GO Biological Process 2026
Set type: genes annotated to a Gene Ontology biological process
Resource: http://www.geneontology.org/

Genes (18):
- SLC60A2 (solute carrier family 60 member 2)
- SLC2A5 (solute carrier family 2 member 5)
- SLC2A9 (solute carrier family 2 member 9)
- SLC2A3 (solute carrier family 2 member 3)
- PDZK1IP1 (PDZK1 interacting protein 1)
- SLC2A1 (solute carrier family 2 member 1)
- SLC5A2 (solute carrier family 5 member 2)
- SLC2A7 (solute carrier family 2 member 7)
- SLC2A14 (solute carrier family 2 member 14)
- DHRS7C (dehydrogenase/reductase 7C)
- SLC5A4 (solute carrier family 5 member 4)
- SLC2A4 (solute carrier family 2 member 4)
- SLC2A11 (solute carrier family 2 member 11)
- SLC5A1 (solute carrier family 5 member 1)
- SLC2A10 (solute carrier family 2 member 10)
- SLC2A2 (solute carrier family 2 member 2)
- HNF1A (HNF1 homeobox A)
- RAB4B (RAB4B, member RAS oncogene family)
